Organism: Caenorhabditis elegans
Source: WormBase phenotype annotations

Genes whose perturbation gives this phenotype (96):
- aagr-3 (Glucosidase II subunit alpha): (RNAi) WBPaper00025054
- adk-1 (Adenosine kinase): (RNAi) WBPaper00025054
- adt-2 (A disintegrin and metalloproteinase with thrombospondin motifs adt-2;Peptidase M12B domain-containing protein): (RNAi) WBPaper00025054
- brf-1 (B-related factor 1): (RNAi) WBPaper00025054
- cbs-1 (Cystathionine beta-synthase cbs-1): (RNAi) WBPaper00025054
- D2092.8 (Translation initiation factor IF-2): (RNAi) WBPaper00025054
- dcaf-13 (DDB1- and CUL4-associated factor 13): (RNAi) WBPaper00025054
- ddx-10 (ATP-dependent RNA helicase;ATP-dependent rRNA helicase SPB4-like C-terminal extension domain-containing protein): (RNAi) WBPaper00025054
- dnj-10 (DnaJ homolog dnj-10): (RNAi) WBPaper00025054
- dnj-22 (J domain-containing protein): (RNAi) WBPaper00025054
- dve-1 (Homeobox protein dve-1): (RNAi) WBPaper00025054
- elb-1 (Ubiquitin-like domain-containing protein): (RNAi) WBPaper00026616
- elc-1 (Elongin-C): (RNAi) WBPaper00026616
- epn-1 (ENTH domain-containing protein): (RNAi) WBPaper00025054
- exos-2 (Exosome complex component RRP4 homolog): (RNAi) WBPaper00025054
- F22E5.12 (BTB domain-containing protein): (RNAi) WBPaper00025054
- F23B12.7 (uncharacterized protein): (RNAi) WBPaper00025054
- F38H4.4 (Tyrosine-protein phosphatase domain-containing protein): (RNAi) WBPaper00025054
- F54C9.9 (Protein KRI1 homolog): (RNAi) WBPaper00025054
- F55F10.1 (Midasin;VWFA domain-containing protein): (RNAi) WBPaper00025054
- F55F8.3 (Periodic tryptophan protein 2 homolog): (RNAi) WBPaper00025054
- fath-1 (Fatty acid 2-hydroxylase): (RNAi) WBPaper00025054
- fdx-2 (2Fe-2S ferredoxin-type domain-containing protein): (RNAi) WBPaper00025054
- gas-1 (putative NADH dehydrogenase): (RNAi) WBPaper00025054
- gldi-1 (NLE domain-containing protein;WD_REPEATS_REGION domain-containing protein): (RNAi) WBPaper00025054
- gldi-11 (Ribosomal RNA-processing protein 14/surfeit locus protein 6 C-terminal domain-containing protein;SURF6 homolog gldi-11): (RNAi) WBPaper00025054
- gob-1 (Trehalose-phosphatase): (RNAi) WBPaper00025054
- gsox-1 (C2H2-type domain-containing protein): (RNAi) WBPaper00025054
- H35B03.2 (Ribonuclease P protein subunit p30): (RNAi) WBPaper00025054
- hpo-31 (CCA tRNA nucleotidyltransferase 1, mitochondrial): (RNAi) WBPaper00025054
- hrpa-1 (Heterogeneous nuclear ribonucleoprotein A1): (RNAi) WBPaper00025054
- hsp-90 (Heat shock protein 90): (RNAi) WBPaper00034672
- htz-1 (Histone H2A.V): (RNAi) WBPaper00025054
- itr-1 (Inositol 1,4,5-trisphosphate receptor itr-1): (RNAi) WBPaper00025054
- K04G7.1 (Integrase zinc-binding domain-containing protein): (RNAi) WBPaper00025054
- K11H3.2 (uncharacterized protein): (RNAi) WBPaper00025054
- let-381 (Forkhead box protein F): (RNAi) WBPaper00025054
- let-399: (allele) WBPaper00002829
- let-502 (Rho-associated protein kinase let-502): (allele) WBPaper00002829
- let-514: (allele) WBPaper00002829
- let-521: (allele) WBPaper00002829
- let-528: (allele) WBPaper00002829
- let-543: (allele) WBPaper00002829
- let-60 (Ras protein let-60): (RNAi) WBPaper00025054
- let-658: (allele) WB:WBVar00241953
- lpd-9 (LiPid Depleted): (RNAi) WBPaper00025054
- lrp-1 (Low-density lipoprotein receptor-related protein): (RNAi) WBPaper00025054
- mdt-6 (Mediator of RNA polymerase II transcription subunit 6): (allele) WBPaper00004853
- mig-6 (Papilin): (RNAi) WBPaper00025054
- mir-4932 (ncRNA): (allele) WBPaper00032235
- mrpl-24 (Large ribosomal subunit protein uL24m): (RNAi) WBPaper00025054
- mrpl-36 (Ribosomal protein): (RNAi) WBPaper00025054
- ncbp-1 (Nuclear cap-binding protein subunit 1): (RNAi) WBPaper00025054
- ncbp-2 (Nuclear cap-binding protein subunit 2): (RNAi) WBPaper00025054
- nfu-1 (NFU1 iron-sulfur cluster scaffold homolog, mitochondrial): (RNAi) WBPaper00025054
- ngp-1 (Nucleolar GTP-binding protein 2): (RNAi) WBPaper00025054
- nipi-3 (Protein nipi-3): (allele) WBPaper00050514
- nkb-1 (Sodium/potassium-transporting ATPase subunit beta-1): (RNAi) WBPaper00025054
- nol-16 (Nucleolar protein 16): (RNAi) WBPaper00025054
- nol-53 (Ribosome biogenesis protein NOP53): (RNAi) WBPaper00025054
- ntfc-1 (Cytosolic purine 5'-nucleotidase): (RNAi) WBPaper00025054
- ntl-2.1 (NOT2/NOT3/NOT5 C-terminal domain-containing protein): (RNAi) WBPaper00025054
- pbo-1 (EF-hand domain-containing protein): (RNAi) WBPaper00025054
- pcyt-1 (Putative choline-phosphate cytidylyltransferase;choline-phosphate cytidylyltransferase): (RNAi) WBPaper00025054
- pept-1 (Peptide transporter family 1): (RNAi) WBPaper00025054
- pll-1 (Phosphoinositide phospholipase C): (RNAi) WBPaper00025054
- pmt-1 (Phosphoethanolamine N-methyltransferase 1): (RNAi) WBPaper00025054; (RNAi) WBPaper00048598
- pmt-2 (Phosphoethanolamine N-methyltransferase 2): (RNAi) WBPaper00048598
- pro-1 (Pre-rRNA-processing protein pro-1): (RNAi) WBPaper00025054
- pro-3 (Protein SDA1 homolog): (RNAi) WBPaper00025054
- pwp-1 (WD_REPEATS_REGION domain-containing protein): (RNAi) WBPaper00025054
- pyp-1 (Inorganic pyrophosphatase 1): (RNAi) WBPaper00034672
- R04B5.6 (Sorbitol dehydrogenase): (RNAi) WBPaper00025054
- rbd-1 (RRM domain-containing protein): (RNAi) WBPaper00025054
- rbm-28 (RRM domain-containing protein): (RNAi) WBPaper00025054
- rml-3 (dTDP-4-dehydrorhamnose 3,5-epimerase): (allele) WBPaper00066191
- rpl-11.1 (Large ribosomal subunit protein uL5A): (RNAi) WBPaper00034755
- rpl-22 (Large ribosomal subunit protein eL22): (RNAi) WBPaper00034755
- rps-28 (Small ribosomal subunit protein eS28): (RNAi) WBPaper00034755
- smn-1 (Tudor domain-containing protein): (allele) WBPaper00032235
- snr-2 (putative small nuclear ribonucleoprotein-associated protein B): (RNAi) WBPaper00034672
- spl-1 (Sphingosine-1-phosphate lyase): (RNAi) WBPaper00025054
- sre-23 (Serpentine Receptor, class E (Epsilon)): (RNAi) WBPaper00025054
- srpa-72 (Signal recognition particle subunit SRP72): (RNAi) WBPaper00034672
- ssb-1 (Lupus La protein): (RNAi) WBPaper00025054
- T10B5.3 (Small-subunit processome Utp12 domain-containing protein;Utp12 domain-containing protein): (RNAi) WBPaper00025054
- ttc-1 (TPR_REGION domain-containing protein): (RNAi) WBPaper00025054
- ubc-20 (UBC core domain-containing protein): (RNAi) WBPaper00005337
- urb-1 (Nucleolar pre-ribosomal-associated protein 1 C-terminal domain-containing protein): (RNAi) WBPaper00025054
- Y111B2A.12 (WD_REPEATS_REGION domain-containing protein): (RNAi) WBPaper00025054
- Y45F10D.7 (Small-subunit processome Utp21 domain-containing protein): (RNAi) WBPaper00025054
- Y73B6BL.22 (Nitrogen regulatory IIA protein): (RNAi) WBPaper00025054
- Y95D11A.1 (Large ribosomal subunit protein mL52): (RNAi) WBPaper00025054
- Y95D11A.t1 (tRNA-Phe): (RNAi) WBPaper00025054
- ZC239.3 (BTB domain-containing protein): (RNAi) WBPaper00025054
- ZK512.7 (uncharacterized protein): (RNAi) WBPaper00025054

Further genes annotated to more specific terms (22):
sec-5, let-70, eif-2beta, atp-2, let-52, C34E10.12, ekl-4, zyg-7, eif-1, ddb-1, ints-6, vhp-1, cdk-12, trd-1, daf-9, nhr-23, ruvb-1, daf-15, pir-1, C34E10.10, let-504, let-363

Phenotype: late larval arrest
Larvae arrest during late larval development. In C. elegans, larval arrest occurs during the L3 or L4 stages of larval development.
Identifier: WBPhenotype:0000056
Parent terms: is a larval arrest
Child terms with annotated genes: L3 arrest (17); L4 arrest (8)
